Phenotype: Hypoplastic lacrimal duct
Species: Homo sapiens
Database: Human Phenotype Ontology gene annotations
Identifier: HP:0007900
Synonyms: Underdeveloped tear duct
Parent terms: is a Abnormal lacrimal duct morphology

Genes with this phenotype in their diseases (1):
- FGFR2 (fibroblast growth factor receptor 2): LADD syndrome 1 (OMIM:149730)
